Organism: Homo sapiens
Source: miEAA, miRWalk GO mature

microRNAs (65):
hsa-miR-101-3p, hsa-miR-103a-3p, hsa-miR-106a-5p, hsa-miR-106b-5p, hsa-miR-107, hsa-miR-124-3p, hsa-miR-1256, hsa-miR-125a-5p, hsa-miR-126-3p, hsa-miR-1260b, hsa-miR-128-3p, hsa-miR-132-3p, hsa-miR-133a-3p, hsa-miR-134-5p, hsa-miR-140-5p, hsa-miR-145-5p, hsa-miR-146b-5p, hsa-miR-147a, hsa-miR-148b-3p, hsa-miR-150-5p, hsa-miR-155-5p, hsa-miR-15a-5p, hsa-miR-15b-5p, hsa-miR-16-5p, hsa-miR-17-3p,
hsa-miR-17-5p, hsa-miR-181a-5p, hsa-miR-186-5p, hsa-miR-192-5p, hsa-miR-195-5p, hsa-miR-200b-3p, hsa-miR-200c-3p, hsa-miR-205-5p, hsa-miR-20a-5p, hsa-miR-20b-5p, hsa-miR-21-5p, hsa-miR-215-5p, hsa-miR-218-5p, hsa-miR-221-3p, hsa-miR-222-3p, hsa-miR-26b-5p, hsa-miR-29b-3p, hsa-miR-29c-3p, hsa-miR-302d-3p, hsa-miR-31-5p, hsa-miR-320a-3p, hsa-miR-330-3p, hsa-miR-335-5p, hsa-miR-34a-5p, hsa-miR-34b-3p,
hsa-miR-34b-5p, hsa-miR-361-5p, hsa-miR-372-3p, hsa-miR-373-3p, hsa-miR-378a-3p, hsa-miR-383-5p, hsa-miR-424-5p, hsa-miR-503-5p, hsa-miR-504-5p, hsa-miR-520g-3p, hsa-miR-520h, hsa-miR-9-5p, hsa-miR-92a-3p, hsa-miR-93-5p, hsa-miR-99a-5p

microRNA set: GO0002092 positive regulation of receptor internalization
